Organism: Caenorhabditis elegans
Source: WormEnrichr library GO Biological Process GeneRIF Predicted zscore
Set type: genes predicted for the term from their co-expression with genes already linked to it

Genes (200):
abi-1, acs-13, ani-1, apc-17, apr-1, aspm-1, athp-1, B0511.12, bltp-2, C06A1.4, C27D9.1, C32D5.10, C50B6.3, C50E3.5, C50F2.2, cbd-1, cdk-2, cey-2, cgh-1, chin-1, chs-1, citk-2, clk-2, clsp-1, cpb-3,
cpg-1, cye-1, cyk-4, D1044.6, deps-1, dgtr-1, dna-2, dock-11, dog-1, duo-1, ect-2, egg-1, egg-2, egg-3, egg-6, elli-1, emb-5, F13B12.6, F26F2.7, F26G1.1, F31F6.1, F31F6.2, F31F6.3, F33E11.3, F54E12.2,
F56C9.10, gex-3, gfat-2, gla-3, gld-1, gld-3, gld-4, glp-1, gon-4, gsox-1, H04D03.2, hat-1, hcp-1, hcp-4, hcp-6, him-1, hira-1, hrde-1, hrpu-1, hsr-9, icp-1, ifet-1, ima-2, inpp-4B, ints-1,
ints-2, isw-1, K09E3.7, K11H3.4, K12D12.5, kin-4, klp-19, lat-1, let-711, lex-1, lin-36, lin-54, lotr-1, M106.2, maco-1, mask-1, mcd-1, mcm-2, mel-28, memi-1, memi-2, memi-3, mes-4, mex-1, mex-5,
mip-2, mre-11, mrp-4, msh-6, mtm-3, mut-7, mys-2, nefr-1, nemp-1, nmy-2, nos-1, npp-10, npp-14, npp-21, npp-3, npp-6, npp-7, npp-8, npp-9, oops-1, orc-1, orc-4, par-3, par-4, parp-1,
phf-10, pig-1, plk-1, pold-1, pole-1, ppm-1.D, pqn-20, pqn-59, ptc-1, puf-10, puf-11, puf-3, puf-5, pup-2, R04D3.3, R06F6.12, R10E4.11, R10H10.7, R119.1, rcor-1, rev-3, rga-3, rict-1, rme-2, rmh-1,
rnp-8, rsa-2, rskn-1, sas-1, scc-1, scc-3, sel-5, sep-1, set-14, sin-3, smc-3, smc-4, smc-6, snpc-4, spd-1, sqv-5, srgp-1, sumv-1, sup-17, T07C4.3, T19B4.5, T24D1.3, taf-6.2, tbcd-1, tim-1,
top-2, uba-2, ubr-5, unc-40, unc-59, unc-71, usp-48, W04A8.6, W06B4.1, wago-1, wdr-5.3, wee-1.3, xnd-1, Y119C1A.1, Y48G1C.8, Y53F4B.9, Y56A3A.16, Y57A10A.31, Y65A5A.2, Y73B3A.1, Y77E11A.7, ZK809.5, ztf-20, zwl-1, zyg-9

Gene set: negative regulation of developmental process (GO:0051093)
